Organism: Homo sapiens
Source: Rat Genome Database disease ontology annotations
Evidence codes: EXP inferred from experiment; IAGP association of genotype and phenotype

Genes annotated directly (1):
- AKR1D1 (aldo-keto reductase family 1 member D1): EXP from CTD PMID:21185810; IAGP from ClinVar; IAGP from OMIM; 7 more

Disease: congenital bile acid synthesis defect 2
A congenital bile acid synthesis defect characterized by rapid progession of severe cholestatic liver disease, decreased levels of chenodeoxycholic acid and cholic acid in the serum and urine, and malabsorption of fat and fat-soluble vitamins that has material basis in homozygous or compound heterozygous mutation in the AKR1D1 gene on chromosome 7q33.
Identifier: DOID:0111069
Synonyms: AKR1D1-RELATED CONDITION; AKR1D1-RELATED DISORDERS; Bile acid synthesis defect, congenital, 2; CBAS2; cholestasis with delta(4)-3-oxosteroid 5-beta-reductase deficiency; congenital bile acid synthesis defect type 2 (CBAS2)
Parent terms: is a congenital bile acid synthesis defect
